trans-2-enoyl-CoA reductase (NADPH) activity
Saccharomyces cerevisiae S288C, Gene Ontology annotations

Catalysis of the reaction: acyl-CoA + NADP+ = trans-2,3-dehydroacyl-CoA + NADPH + H+.

Identifier: GO:0019166
Parent terms: is a oxidoreductase activity, acting on the CH-CH group of donors, NAD or NADP as acceptor
Aspect: molecular function
Evidence codes: IEA electronic annotation

Genes annotated directly (1):
- TSC13 (trans-2-enoyl-CoA reductase (NADPH) TSC13): enables, IEA
